Compounds and their targets, Probes & Drugs
Organism: Homo sapiens

PD139220: FLT3 (covalent)
PD139222: FLT3 (covalent)
PD139224: FLT3 (covalent)
PD139225: FLT3 (covalent)
PD139236: FLT3 (covalent)
PD139237: FLT3 (covalent)
PD169247: FLT3 (covalent)
PD169281: FLT3 (covalent)
PD169294: FLT3 (covalent)
PD169299: FLT3 (covalent)
PD169301: FLT3 (covalent)
PD169303: FLT3 (covalent)
PD169304: FLT3 (covalent)
PD169305: FLT3 (covalent)
PD169306: FLT3 (covalent)
PD169307: FLT3 (covalent)
PD169313: FLT3 (covalent)
PD169324: FLT3 (covalent)
PD169330: FLT3 (covalent)
PD169331: FLT3 (covalent)
PD169332: FLT3 (covalent)
PD169333: FLT3 (covalent)
PD169334: FLT3 (covalent)
PD169335: FLT3 (covalent)
PD169336: FLT3 (covalent)
PD169338: FLT3 (covalent)
PD169339: FLT3 (covalent)
PD169340: FLT3 (covalent)
PD169341: FLT3 (covalent)
PD169342: FLT3 (covalent)
PD169343: FLT3 (covalent)
PD169344: FLT3 (covalent)
PD169345: FLT3 (covalent)
PD169348: FLT3 (covalent)
PD169350: FLT3 (covalent)
PD169351: FLT3 (covalent)
PD169352: FLT3 (covalent)
PD169353: FLT3 (covalent)
PD169356: FLT3 (covalent)
PD169359: FLT3 (covalent)
